# voltage-gated monoatomic cation channel activity

Organism: Drosophila melanogaster
Source: Gene Ontology annotations
Aspect: molecular function
Evidence codes: IDA direct assay; ISS sequence or structural similarity

Enables the transmembrane transfer of a cation by a voltage-gated channel. A cation is a positively charged ion. A voltage-gated channel is a channel whose open state is dependent on the voltage across the membrane in which it is embedded.

Genes annotated directly (4):
- eag (ether a go-go): enables, IDA PMID:12606713; IDA PMID:21059657
- KCNQ (KCNQ potassium channel): enables, IDA PMID:21915266
- NaCP60E (Na channel protein 60E): enables, IDA PMID:21571069
- Sh (Shaker): enables, IDA PMID:12606713; IDA PMID:21059657

Genes annotated directly: enables, ISS (4):
- Shaw (Shaker cognate w)
- Shawl (Shaw-like)
- Elk (Eag-like K[+] channel)
- sei (seizure)

Further genes annotated to more specific terms (27):
Ca-alpha1D, Ca-alpha1T, Ca-beta, Ca-Ma2d, cac, CG10864, CG16868, CG1688, CG34396, CG42340, CG42594, CG43155, galene, Hk, Ih, Irk1, Irk2, Irk3, Ork1, sand, Shab, Shal, SLO2, stj, stol,
Task6, Task7

Identifier: GO:0022843
Parent terms: is a voltage-gated monoatomic ion channel activity; is a monoatomic cation channel activity
Child terms with annotated genes: voltage-gated calcium channel activity (8); voltage-gated potassium channel activity (26)
